impaired intellectual development and distinctive facial features with or without cardiac defects
Rattus norvegicus, Rat Genome Database disease ontology annotations

A syndromic intellectual disability characterized by mild-to-profound developmental delay, intellectual disability, speech delay, hypotonia, variable congenital heart defects, and distinctive dysmorphic facial features including frontal bossing, upslanting palpebral fissures, depressed nasal bridge with bulbous tip, and macrostomia that has material basis in heterozygous mutation in the MED13L gene on chromosome 12q24.

Identifier: DOID:0070776
Synonyms: Asadollahi-Rauch syndrome; cardiac anomalies - developmental delay - facial dysmorphism syndrome; impaired intellectual development and distinctive facial features with or without cardiac defects; MED13L-related intellectual disability; MED13L syndrome; mental retardation and distinctive facial features with or without cardiac defects
Parent terms: is a autosomal recessive disease; is a syndromic intellectual disability; is a congenital heart disease; is a Facies; is a Craniofacial Abnormalities
Evidence codes: ISO sequence orthology

Genes annotated directly (2):
- Acaca (acetyl-CoA carboxylase alpha): ISO from ClinVar PMID:25741868
- Med13l (mediator complex subunit 13L): ISO from OMIM; ISO from ClinVar PMID:14638541
